Organism: Homo sapiens
Source: Enrichr library Virus-Host PPI P-HIPSTer 2020
Set type: human proteins that interact, or are predicted to interact, with a virus or viral protein
Resource: http://phipster.org/

Genes (46):
ABCB4, ABCB5, ABCC1, ABCC11, ABCC6, ABCC8, AP2A1, APP, ATM, BAG3, CFTR, CSNK2A1, CTNNB1, EGFR, ELAVL1, EZR, GRB2, H2BC21, HSPA4, MSN, NPM1, OPA1, PFAS, PKM, PSMD1,
RAD23B, SFN, SQSTM1, SRC, STAT1, STAT3, SUMO1, SUMO2, TAP1, TAP2, TARS1, UBC, UBD, VARS1, VCAM1, YWHAB, YWHAE, YWHAG, YWHAH, YWHAQ, YWHAZ

Gene list: Gemycircularvirus SL1 replication associated protein
